Organism: Saccharomyces cerevisiae S288C
Source: Saccharomyces Genome Database phenotype annotations
Aspect: observable

Genes whose perturbation gives this phenotype (42):
- AIM32 (Aim32p): null, classical genetics, unable to survive after ethidium bromide-induced loss of mtDNA on rich medium with a fermentable car PMID:34461091
- APD1 (Apd1p): null, systematic mutation set, unable to survive after loss of mtDNA induced by growth on ethidium bromide-containing medium, even  PMID:32904421
- ATP1 (F1F0 ATP synthase subunit alpha): null, systematic mutation set, unable to survive after loss of mtDNA induced by growth on ethidium bromide-containing medium, even  PMID:32904421
- ATP11 (Atp11p): null, classical genetics PMID:25170845; null, systematic mutation set, unable to survive after loss of mtDNA induced by growth on ethidium bromide-containing medium, even  PMID:32904421
- ATP12 (ATP synthase complex assembly protein ATP12): null, classical genetics PMID:25170845; null, systematic mutation set, unable to survive after loss of mtDNA induced by growth on ethidium bromide-containing medium, even  PMID:32904421
- ATP2 (F1F0 ATP synthase subunit beta): null, classical genetics, YEPD, ethidium bromide sensitive; inability to survive loss of mitochondrial genome on rich media PMID:14504216; null, competitive growth, ethidium bromide sensitive; inability to survive loss of mitochondrial genome PMID:16267274; null, classical genetics, ethidium bromide sensitive; inability to survive loss of mitochondrial genome PMID:18843051
- BZZ1 (Bzz1p): null, classical genetics PMID:25170845
- CDC73 (Cdc73p): null, classical genetics PMID:25170845
- CLC1 (clathrin light chain CLC1): null, systematic mutation set, unable to survive after loss of mtDNA induced by growth on ethidium bromide-containing medium, even  PMID:32904421
- FMC1 (Fmc1p): null, competitive growth, ethidium bromide sensitive; inability to survive loss of mitochondrial genome PMID:16267274
- ICY1 (Icy1p): null, classical genetics, YEPD, ethidium bromide sensitive; inability to survive loss of mitochondrial genome on rich media PMID:14504216
- IRA2 (Ras GTPase activating protein IRA2): null, competitive growth, ethidium bromide sensitive; inability to survive loss of mitochondrial genome PMID:16267274
- MGR1 (Mgr1p): null, competitive growth, ethidium bromide sensitive; inability to survive loss of mitochondrial genome PMID:16267274; null, classical genetics, ethidium bromide sensitive; inability to survive loss of mitochondrial genome PMID:18843051
- MGR2 (Mgr2p): null, competitive growth, ethidium bromide sensitive; inability to survive loss of mitochondrial genome PMID:16267274
- MGR3 (Mgr3p): null, classical genetics, ethidium bromide sensitive; inability to survive loss of mitochondrial genome PMID:18843051; null, classical genetics PMID:18843051
- MRS6 (GTPase-activating protein MRS6): overexpression, classical genetics PMID:7882424
- NAT3 (peptide alpha-N-acetyltransferase complex B subunit NAT3): null, systematic mutation set, unable to survive after loss of mtDNA induced by growth on ethidium bromide-containing medium, even  PMID:32904421
- NTA1 (amidase): null, classical genetics PMID:25170845
- OCH1 (initiation-specific alpha-1,6-mannosyltransferase): null, systematic mutation set, unable to survive after loss of mtDNA induced by growth on ethidium bromide-containing medium, even  PMID:32904421
- OPI1 (transcriptional regulator OPI1): null, competitive growth, ethidium bromide sensitive; inability to survive loss of mitochondrial genome PMID:16267274
- PBP1 (Pbp1p): null, classical genetics, YEPD, ethidium bromide sensitive; inability to survive loss of mitochondrial genome on rich media PMID:14504216
- PDE2 (3',5'-cyclic-nucleotide phosphodiesterase PDE2): null, competitive growth, ethidium bromide sensitive; inability to survive loss of mitochondrial genome PMID:16267274
- PET9 (ADP/ATP carrier protein PET9): reduction of function, classical genetics, ethidium bromide sensitive; inability to survive loss of mitochondrial genome PMID:18809618; reduction of function, classical genetics PMID:5682847
- PGS1 (CDP-diacylglycerol--glycerol-3-phosphate 3-phosphatidyltransferase): null, classical genetics, ethidium bromide sensitive; inability to survive loss of mitochondrial genome on rich media PMID:9545322
- PHB1 (prohibitin subunit PHB1): null, competitive growth, ethidium bromide sensitive; inability to survive loss of mitochondrial genome PMID:16267274
- ROX3 (Rox3p): null, systematic mutation set, unable to survive after loss of mtDNA induced by growth on ethidium bromide-containing medium, even  PMID:32904421
- RPB9 (DNA-directed RNA polymerase II core subunit RPB9): null, systematic mutation set, unable to survive after loss of mtDNA induced by growth on ethidium bromide-containing medium, even  PMID:32904421
- RPM2 (ribonuclease P): reduction of function, classical genetics PMID:11404323
- SDH3 (succinate dehydrogenase cytochrome b subunit SDH3): null, classical genetics PMID:22152483
- SSB1 (Hsp70 family ATPase SSB1): null, classical genetics, YEPD, ethidium bromide sensitive; inability to survive loss of mitochondrial genome on rich media PMID:14504216
- SSD1 (mRNA-binding translational repressor SSD1): null, systematic mutation set, unable to survive after loss of mtDNA induced by growth on ethidium bromide-containing medium, even  PMID:32904421
- SWI6 (transcriptional regulator SWI6): null, systematic mutation set, unable to survive after loss of mtDNA induced by growth on ethidium bromide-containing medium, even  PMID:32904421
- THR1 (homoserine kinase): null, competitive growth, ethidium bromide sensitive; inability to survive loss of mitochondrial genome PMID:16267274
- THR4 (threonine synthase THR4): null, competitive growth, ethidium bromide sensitive; inability to survive loss of mitochondrial genome PMID:16267274
- TIM10 (protein transporter TIM10): conditional, classical genetics PMID:12923659
- TIM12 (Tim12p): conditional, classical genetics PMID:12923659
- TIM18 (Tim18p): null, classical genetics PMID:10637294; null, classical genetics, ethidium bromide sensitive; inability to survive loss of mitochondrial genome PMID:14504216; null, competitive growth, ethidium bromide sensitive; inability to survive loss of mitochondrial genome PMID:16267274; 2 more
- TIM54 (Tim22-complex subunit TIM54): null, classical genetics PMID:17893242
- TIM9 (protein transporter TIM9): conditional, classical genetics PMID:12923659
- TIP41 (Tip41p): null, classical genetics, YEPD, ethidium bromide sensitive; inability to survive loss of mitochondrial genome on rich media PMID:14504216
- TOM70 (protein channel TOM70): null, classical genetics, YEPD, ethidium bromide sensitive; inability to survive loss of mitochondrial genome on rich media PMID:14504216; null, competitive growth, ethidium bromide sensitive; inability to survive loss of mitochondrial genome PMID:16267274
- YME1 (i-AAA protease YME1): null, classical genetics, ethidium bromide sensitive; inviable when combined with a pet123 null mutant, and therefore incompat PMID:8355690; null, classical genetics, ethidium bromide sensitive; inability to survive loss of mitochondrial genome PMID:18843051

Phenotype: petite-negative
The petite-negative phenotype arises from mutation in a nuclear gene that is not essential in an otherwise wild-type strain with an intact mitochondrial genome, but becomes essential in strains lacking the mitochondrial genome, referred to as rho- or rho0. Petite-negative strains cannot grow on fermentable carbon sources (e.g., glucose) in the absence of an intact mitochondrial genome. This phenotype is often assayed as the inability grow in the presence of ethidium bromide, which causes the loss of the mitochondrial genome.
Identifier: APO:0000154
Parent terms: is a respiratory metabolism
Child terms with annotated genes: petite-negative (ethidium bromide) (1)
